Organism: Rattus norvegicus
Source: Rat Genome Database, Mammalian Phenotype annotations

Genes whose perturbation gives this phenotype (1):
- Zbtb16 (zinc finger and BTB domain containing 16): PMID:27727328

Phenotype: abnormal ossification involved in bone maturation
anomaly in the formation of bone or of a bony substance, or the conversion of fibrous tissue or of cartilage into bone, involved in the progression of the developing skeleton from its formation to its mature state
Identifier: MP:0011722
Synonyms: abnormal ossification involved in skeletal development
Parent terms: is a abnormal bone ossification; is a abnormal skeletal maturation
